lissencephaly 3
Homo sapiens, Rat Genome Database disease ontology annotations

A lissencephaly characterized by brain malformations, microcephaly, developmental delay and epilepsy that has material basis in heterozygous mutation in the TUBA1A gene on chromosome 12q13.12.

Identifier: DOID:0112232
Synonyms: LIS3; LISSENCEPHALY DUE TO TUBA1A MUTATION; LISSENCEPHALY TYPE 3; TUBA1A-ASSOCIATED TUBULINOPATHY; TUBA1A-RELATED CONDITION; TUBULINOPATHY-ASSOCIATED DYSGYRIA
Parent terms: is a lissencephaly; is a autosomal dominant disease; is a intellectual disability; is a microcephaly
Evidence codes: EXP inferred from experiment; IAGP association of genotype and phenotype

Genes annotated directly (4):
- CPAP (centrosome assembly and centriole elongation protein): IAGP from ClinVar PMID:15793586
- NKX2-5 (NK2 homeobox 5): IAGP from ClinVar PMID:18414213
- TUBA1A (tubulin alpha 1a): EXP from CTD; IAGP from ClinVar; IAGP from OMIM; 16 more
- TUBB2B (tubulin beta 2B class IIb): IAGP from ClinVar PMID:28492532
